microRNA set: response to cocaine
Species: Homo sapiens
Database: miEAA, miRPathDB GO Biological process mature

microRNAs (5):
hsa-miR-29a-3p, hsa-miR-29b-3p, hsa-miR-29c-3p, hsa-miR-29c-5p, hsa-miR-369-5p
